GOBP_CELL_DIFFERENTIATION_IN_SPINAL_CORD
Homo sapiens, MSigDB 2026.2.Hs, GO biological process

cell differentiation in spinal cord

Exact source: GO:0021515

Members (18):
ASCL1, DBX1, DLL4, DRAXIN, FOXN4, ISL1, LHX1, LHX5, LMO4, MDGA1, MDGA2, MNX1, NOTCH1, SERTM2, SOX13, SOX6, TBX20, ZC4H2
